Organism: Homo sapiens
Source: Probes & Drugs

Targets (178):
- PHKG1: biochemical pActivity 5.66
- EIF2AK1: biochemical pActivity 6.65
- PRKCH: biochemical pActivity 5.11
- PKN1: biochemical pActivity 5.46
- GSK3A: biochemical pActivity 6.01
- PIP4K2C: biochemical pActivity 5.8
- EIF2AK2: biochemical pActivity 5.28
- CSNK1A1: biochemical pActivity 5.51
- CDK3: biochemical pActivity 6.39
- CCNA1: biochemical pActivity 6.72
- CLK3: biochemical pActivity 5.8
- ACVR2A: biochemical pActivity 5.51
- PIM1: biochemical pActivity 6.25
- ACVRL1: biochemical pActivity 5.35
- CLK1: biochemical pActivity 5.77
- CCNB2 (cyclin B2): biochemical pActivity 7.11; cellular pActivity 6.7
- DCLK1: biochemical pActivity 5.68
- CDK13 (cyclin dependent kinase 13): biochemical pActivity 6.06
- KIT: biochemical pActivity 5.34
- ROCK2: biochemical pActivity 5.82
- CDK4: biochemical pActivity 6.85; cellular pActivity 7.55
- CCND1: biochemical pActivity 6.85; cellular pActivity 7.55
- STK17B: biochemical pActivity 5.72
- STK17A: biochemical pActivity 5.39
- MAP3K9: biochemical pActivity 5.24
- MAP4K2 (mitogen-activated protein kinase kinase kinase kinase 2): biochemical pActivity 7.05
- PRKD3: biochemical pActivity 5.11
- HIPK1: biochemical pActivity 5.17
- CAMK4: biochemical pActivity 5.5
- TBK1: biochemical pActivity 6.02
- ERBB4: biochemical pActivity 5.3
- ADK: biochemical pActivity 5.61
- MAPK7: biochemical pActivity 6.21
- GRK1: biochemical pActivity 6.19
- PTK2B: biochemical pActivity 5.51
- MAPK10: biochemical pActivity 5.26
- AXL: biochemical pActivity 5.46
- CDK17: biochemical pActivity 6.32
- VRK2: biochemical pActivity 7.2
- NUAK2: biochemical pActivity 5.85
- CCNB1: biochemical pActivity 7.11; cellular pActivity 6.7
- PRKCZ (protein kinase C zeta): biochemical pActivity 5.11
- CDKL5: biochemical pActivity 8.15
- RPS6KA2: biochemical pActivity 5.81
- CDK19 (cyclin dependent kinase 19): biochemical pActivity 7.24
- MAP4K1: biochemical pActivity 5.48
- MAPK3: biochemical pActivity 4.8
- RPS6KA1: biochemical pActivity 5.64
- AAK1: biochemical pActivity 5.28
- JAK3: biochemical pActivity 5.8
- ABL1: biochemical pActivity 5.74
- CCNH: biochemical pActivity 7.0; cellular pActivity 6.29
- SRMS: biochemical pActivity 5.85
- CDC42BPB: biochemical pActivity 5.48
- GRK7: biochemical pActivity 6.01
- PIM2: biochemical pActivity 6.11
- EPHA2: biochemical pActivity 5.6
- CCNB3: biochemical pActivity 7.11; cellular pActivity 6.7
- CCNT1: biochemical pActivity 8.22; cellular pActivity 8.09
- EPHB1: biochemical pActivity 5.74
- ERBB3 (erb-b2 receptor tyrosine kinase 3): biochemical pActivity 5.04
- DYRK1B: biochemical pActivity 7.08
- PLK4: biochemical pActivity 5.3
- CCNE2: biochemical pActivity 6.77
- EPHA3: biochemical pActivity 5.48
- PIM3: biochemical pActivity 6.22
- ACVR2B: biochemical pActivity 5.62
- DCLK3: biochemical pActivity 5.96
- MAP3K3 (mitogen-activated protein kinase kinase kinase 3): biochemical pActivity 5.0
- MAK: biochemical pActivity 7.55
- PRKCB: biochemical pActivity 5.11
- ACVR1: biochemical pActivity 5.72
- EGFR: biochemical pActivity 5.65
- CILK1: biochemical pActivity 9.16
- IRAK4 (interleukin 1 receptor associated kinase 4): biochemical pActivity 5.82
- MAP2K5 (mitogen-activated protein kinase kinase 5): biochemical pActivity 6.75
- PRKCD: biochemical pActivity 5.11
- ERBB2: biochemical pActivity 4.8
- DSTYK: biochemical pActivity 5.38
- PRKD1: biochemical pActivity 5.11
- MAP3K7: biochemical pActivity 5.54
- STK33: biochemical pActivity 5.77
- MERTK: biochemical pActivity 5.17
- CCNE1 (cyclin E1): biochemical pActivity 6.77; cellular pActivity 6.89
- CDK15: biochemical pActivity 6.48
- FRK: biochemical pActivity 5.92
- CDK16: biochemical pActivity 6.36
- MAP4K3: biochemical pActivity 5.35
- MINK1: biochemical pActivity 5.89
- CAMKK2: biochemical pActivity 6.37
- MAP2K3: biochemical pActivity 5.92
- BMPR1B: biochemical pActivity 6.35
- CSF1R: biochemical pActivity 5.55
- RPS6KA6: biochemical pActivity 6.1
- CLK2: biochemical pActivity 5.66
- STK35: biochemical pActivity 6.35
- LARP7: biochemical pActivity 8.52
- HIPK2: biochemical pActivity 5.38
- CAMKK1: biochemical pActivity 7.1
- PRKAA1: biochemical pActivity 5.18
- MAP3K10: biochemical pActivity 5.28
- CCNK: biochemical pActivity 5.86
- BRDT: cellular pActivity 4.75
- CDK9: inhibitor; biochemical pActivity 8.07; cellular pActivity 6.75
- CRK2: biochemical pActivity 5.48
- CDK14: biochemical pActivity 6.96
- LCK: biochemical pActivity 4.96
- SRC: biochemical pActivity 4.47
- HIPK3: biochemical pActivity 5.37
- CAMK2D: biochemical pActivity 5.8
- RPS6KA5: biochemical pActivity 5.7
- RPS6KB1 (ribosomal protein S6 kinase B1): biochemical pActivity 5.43
- EPHA5: biochemical pActivity 5.43
- CAMK2B: biochemical pActivity 5.46
- CDK7: biochemical pActivity 7.64
- TGFBR2: biochemical pActivity 5.25
- CAMK2A: biochemical pActivity 5.77
- CDK12 (cyclin dependent kinase 12): biochemical pActivity 5.86
- MAP2K4: biochemical pActivity 5.64
- PRKCA: biochemical pActivity 5.11
- GAK: biochemical pActivity 6.43
- PRKCG: biochemical pActivity 5.11
- ERCC2: biochemical pActivity 6.04
- IKBKE: biochemical pActivity 5.51
- PRKCI: biochemical pActivity 5.11
- DYRK1A (dual specificity tyrosine phosphorylation regulated kinase 1A): biochemical pActivity 6.58
- STK3: biochemical pActivity 5.03
- TAOK1: biochemical pActivity 6.17
- STK32A: biochemical pActivity 5.26
- GSK3B: biochemical pActivity 6.14
- PRKCE: biochemical pActivity 5.11
- CSNK1A1L (casein kinase 1 alpha 1 like): biochemical pActivity 5.62
- CDK18: biochemical pActivity 5.96
- FLT3: biochemical pActivity 5.32
- PYGL: biochemical pActivity 5.67
- GSK3-BETA: biochemical pActivity 6.44
- CDK5R1: biochemical pActivity 6.77
- RPS6KA4: biochemical pActivity 5.89
- TAOK2: biochemical pActivity 6.6
- CDC42BPA: biochemical pActivity 5.02
- HIPK4: biochemical pActivity 5.7
- CDK5: biochemical pActivity 6.77
- CCND2 (cyclin D2): biochemical pActivity 7.0
- ULK2: biochemical pActivity 6.33
- CCND3: biochemical pActivity 7.0
- CAMK2G: biochemical pActivity 5.58
- LRRK2: biochemical pActivity 5.85
- ROCK1: biochemical pActivity 5.92
- CDK8: biochemical pActivity 6.92
- LTK: biochemical pActivity 5.66
- DMPK: biochemical pActivity 6.19
- MNAT1: biochemical pActivity 7.0; cellular pActivity 6.29
- MAPK8: biochemical pActivity 5.8
- TNNI3K (TNNI3 interacting kinase): biochemical pActivity 7.26
- PIP5K1C: biochemical pActivity 5.58
- CSNK2A2: biochemical pActivity 5.18
- EPHA1: biochemical pActivity 5.64
- TAOK3: biochemical pActivity 6.18
- PDGFRA: biochemical pActivity 5.23
- PRKCQ: biochemical pActivity 5.11
- CCNA2: biochemical pActivity 6.72
- CDK2 (cyclin dependent kinase 2): biochemical pActivity 6.72
- CIT: biochemical pActivity 6.96
- IRAK1: biochemical pActivity 6.27
- CDK6: biochemical pActivity 7.22
- MAPK15: biochemical pActivity 6.48
- MAP3K2: biochemical pActivity 5.21
- JAK2: biochemical pActivity 5.26
- PHKG2: biochemical pActivity 5.54
- MKNK2: biochemical pActivity 5.5
- RPS6KA3: biochemical pActivity 6.0
- PYGM: inhibitor; biochemical pActivity 6.0
- TYK2: biochemical pActivity 6.75
- PYGB: biochemical pActivity 5.45
- CDK1: biochemical pActivity 7.11; cellular pActivity 6.7
- PRKD2: biochemical pActivity 5.96
- ALK: biochemical pActivity 6.17
- CSNK1G1: biochemical pActivity 5.92

Compound: alvocidib
